ZNF124 (zinc finger protein 124)
Homo sapiens, ChEA3 tissue library, breast

Content: genes co-expressed with the factor in samples of this tissue

Co-expressed genes (300):
ZNF480, RANBP17, ZNF250, CFAP69, USP37, ZNF765, LCLAT1, CYSLTR1, PGBD2, PUS7L, ZNF280D, EFCAB6, TIGD1, PTPN4, TOGARAM2, CFAP54, CCDC30, HELB, FGF13, CYB5R4, CCDC171, XRCC2, INTU, HTN1, FBXO15,
POU5F2, IQCF3, ZNF519, TBC1D32, ZNF85, BAGE2, FRK, WDPCP, ADAM32, ZNF564, ZSCAN30, WDR89, CYP46A1, CCDC122, PPIP5K2, ATAD2B, SHPRH, ALG11, ATP10B, CCDC169, EYS, ZBTB37, KCNV1, STK3, ORC4,
ZNF429, SHISA9, KLRD1, ZNF471, TMEM182, CCSER1, ZNF562, CCDC144A, ASB3, MIPOL1, NOPCHAP1, CCDC125, TMEM212, ERVW-1, MYLK3, SULT1B1, KPNA5, PCDHA4, RPAP2, ANKRD36BP2, EPPIN, LDHAL6CP, ZNF780A, AL023806.1, ZNF268,
FAM228B, RP11-749H20.3, CCDC90B, ZNF670-ZNF695, SLFN12L, B4GALNT2, ABRAXAS1, DYNAP, TEX35, TPH2, ACOT11, LINC00680, HINFP, UNC80, DZIP3, THUMPD1, GLIPR1L2, AP002962.1, RP11-484L7.2, CAPS2, STK33, GSG1, BLOC1S6, MGA, ODF2L,
REV3L, NAPG, EFCAB3, TMC2, TCAF2, ZNF37A, ATP9B, GADL1, MTO1, CDKL5, POLR1HASP, UGGT2, THAP6, KCTD18, CYP3A5, MTRFR, OLA1P3, USP33, NBPF3, RP11-705C15.2, DDHD1, TPM3P9, TOGARAM1, THADA, GALR1,
MMS22L, VPS13B, METTL25, ZNF850, SCART1, CTCFL, RP11-153M7.3, ALPK1, RP11-74M13.4, MCF2L2, BMPR1A, DELEC1, ASTN2, STARD8, PPEF2, CTD-2311M21.2, ZNF624, MRPL42, FZD3, CCDC148, GYG2P1, DNAL1, FCRL5, RP11-453N18.1, PLEKHA5,
PLLP, ZNF891, TECRL, TMEM45A, ZNF440, ZNF714, ATP6V0A2, PGM5P2, ZNF708, ZNF451, FSIP2, ARHGAP15, FAM241A, TOR1AIP2, IGFL4, KIAA1328, XKR9, CLN5, ACSM2A, ZNF623, UNC13C, TCTN1, ZNF430, ZNF225, ANKRD20A19P,
AC008072.1, CSPG4P12, RP11-169L17.3, RASEF, KYNU, C4BPB, MORC4, SPINK9, AC000367.1, ATXN3, PPP5D1P, ADCY2, ZNF493, ZNF233, OPHN1, FYB2, CA5B, TTC34, ASPA, FAM106A, MCM9, PARP15, FGGY, CHP2, KIR3DX1,
SFT2D2, NPAP1, UTS2B, REL, MAB21L3, SLC4A5, ZFP14, RP11-536C10.3, SLC38A6, SMAD2, OPRM1, COL28A1, AL023875.1, APOL4, ACBD7, ADAMTSL3, ZNF286B, GVQW1, ZNF37BP, AC073333.1, CCDC144BP, RP11-111M22.2, PATE4, AKR1B15, C4orf36,
CYB5R5, AC017081.1, AC017081.3, RDH16, ALMS1, KATNAL2, TYW5, RP11-455G16.1, SCAI, EFCAB12, TPRXL, TEX9, TMEM236, INO80C, EFHC1, ACSM2B, CECR7, CRYBB2P1, PACRGL, FAM47E, DRC8, CMSS1, NOS1, AFG2A, WTIP,
DNAH14, RP5-1000K24.2, ZKSCAN3, ZNF675, SLC26A8, GSTO2, HTN3, PXYLP1, ZRANB3, FBXO22, AL354822.1, GABPB2, SYCP1, ZFP30, MEIOC, KIAA0825, PRDM5, ANKRD20A3P, RPS6KA5, KANSL1L, IFT38, WFDC11, MBD5, ZNF669, RGPD5,
FBXL2, GNRHR2, ADAM3A, CFAP92, AC109486.1, SULT1C5P, CA5A, ZNF793, LRIG2, CACNB4, SRD5A1, BCO2, TFPI, LHFPL5, PAPOLG, SETMAR, DNAH6, SPATA6L, ZNF100, LRTM3, CDH8, ABCC9, NEDD4, SNX18P3, GRAMD4P3
